Gene list: Uranostaphyloschisis
Species: Homo sapiens
Database: Enrichr library DisGeNET
Set type: genes associated with a disease
Resource: https://www.disgenet.org

Genes (273):
C2CD3, COMT, ARHGAP31, PLCB4, PRRX1, DGCR6, KCNJ2, RPS19, F7, GPC4, B3GAT3, UFD1, COL11A2, FAF1, TBX15, PQBP1, SF3B4, SMS, RPS27, F13A1, FLNA, KDM6A, TSR2, DVL3, COLEC11,
B9D2, SON, RPL15, CDON, FGFR1, EPG5, CC2D2A, WDR1, PHGDH, MN1, PEX7, SOX2, SLC32A1, COL9A3, SUFU, FRAS1, NHLH1, SOX3, ASXL1, CEP290, PEX2, SLC2A9, KLHL7, G6PC3, ARVCF,
NEK1, DHCR7, RPS7, NBN, CHST14, RB1, VAX1, FAM20C, MEIS2, GATA1, CDKN1C, PSAT1, CIB1, TUBB, JMJD1C, TBX4, ACTB, TAPT1, NSD2, NXF3, COL9A1, FGFRL1, MYOD1, RECQL4, PIGN,
AMER1, RPL35A, ESCO2, EVC2, RPS26, RPL5, NIPBL, EFTUD2, RAP1B, SLC35D1, CHRND, WNT3, STAT3, GSTT1, KIAA0586, DGCR8, POLR1A, ARCN1, SHH, RPL27, ESS2, SC5D, SEPTIN9, GSTM1, RAP1A,
RREB1, CCDC22, RPS29, RBP4, POLR1C, CPLANE1, SCARF2, MAFB, TP53, ARID1B, BMP2, TMEM231, OFD1, TBX22, GRHL3, PEX5, HOXA2, SMCHD1, RPS28, CHST3, SIX1, TXNL4A, CHRNG, CHRNA1, MASP1,
NXF2, MCTP2, MEOX1, TWIST1, FOXF2, TCTN2, PROKR2, WNT4, LBX1, TMEM107, GPC3, FREM2, KIF7, NEB, NECTIN1, TNS1, CYP1A2, RPS17, TBX1, CSPP1, MED12, RPL35, RIPK4, HSPG2, COL2A1,
BMP4, DOK7, TP63, POMT2, CDKN1B, CYP26C1, FLNB, PORCN, CHD7, EIF2S3, NEDD4L, MKS1, TGFBR2, STAMBP, UBB, B3GALT6, DHODH, WASHC5, EDNRA, RPGRIP1L, RPS24, NSMF, SLC26A2, PIEZO2, FOXE1,
SATB2, ETS1, MYMK, RPL18, FTO, GLI2, GRIP1, CTBP1, POLR1D, TFAP2A, KIFBP, COL9A2, EFNB1, GJA1, FOXC2, TMEM67, GAS1, ZNF385B, ZSWIM6, RAPSN, PDS5B, GNAI3, ALX1, SEMA3E, FGFR2,
OTX2, ATR, PTCH2, SPECC1L, CILK1, TTF2, MAPRE2, STAC3, FKTN, CPLX1, TBR1, MBTPS2, LARGE1, IRF6, TCTN3, MUSK, ORC1, RPL11, IGBP1, MID1, MED25, DLX6, DGCR2, RPS10, GABRB3,
RPGRIP1, TGFA, MTHFR, MSX1, RBM10, FGD1, HESX1, AHR, EYA1, SPP1, CDC45, GP1BB, TGDS, RPL26, USP9X, B9D1, CENPF, DLX5, COLEC10, SOX11, LETM1, TGFB3, ARNT2, PTCH1, SNRPB,
BMPER, RPS23, BUB1B, ABCA4, MSX2, COL11A1, POMT1, PIGL, FKRP, HIRA, TMEM216, OSR2, MEGF10, SOX9, KMT2D, GMPPB, LMX1B, PTPN11, SMOC1, RUNX2, B3GLCT, WDPCP, SEC24C
